Organism: Caenorhabditis elegans
Source: Alliance of Genome Resources curated wild-type expression

Genes expressed here (35):
- apx-1 (Anterior pharynx in excess protein 1;Delta-like protein;EGF-like domain-containing protein): (Nematoda Life Stage, RNA in situ) PMID:8674418; (Nematoda Life Stage, immunohistochemistry) PMID:8674418
- ftt-2 (14-3-3 domain-containing protein;14-3-3-like protein 2): (Nematoda Life Stage, RNA in situ) PMID:9171285
- gld-1 (Female germline-specific tumor suppressor gld-1): (Nematoda Life Stage, RNA in situ) PMID:8948583; (Nematoda Life Stage, immunohistochemistry) PMID:8948583
- gpa-16 (Guanine nucleotide-binding protein alpha-16 subunit): (Nematoda Life Stage, RNA in situ) PMID:12702662
- heri-1 (Chromo domain-containing protein): (Nematoda Life Stage, expression assay) PMID:30389807
- inx-3 (Innexin-3): (Nematoda Life Stage, immunohistochemistry) PMID:12679112
- lin-26 (Transcription factor lin-26): (Nematoda Life Stage, immunohistochemistry) PMID:28135265
- meg-1 (Protein meg-1): (Nematoda Life Stage, immunohistochemistry) PMID:18202375
- mes-1 (Protein mes-1): (Nematoda Life Stage, immunohistochemistry) PMID:11003841
- mes-3 (Polycomb protein mes-3): (Nematoda Life Stage, immunohistochemistry) PMID:11729149
- mex-1 (C3H1-type domain-containing protein): (Nematoda Life Stage, immunohistochemistry) PMID:9043088; (Nematoda Life Stage, RNA in situ) PMID:9043088
- mex-3 (Growth-regulating factor;K Homology domain-containing protein): (Nematoda Life Stage, immunohistochemistry) PMID:9367437
- mip-1 (HTH OST-type domain-containing protein): (Nematoda Life Stage, expression assay) PMID:34223818
- mip-2 (HTH OST-type domain-containing protein): (Nematoda Life Stage, expression assay) PMID:34223818
- mom-2 (Protein mom-2): (8-cell embryo Ce, RNA in situ) PMID:28049659
- mrg-1 (Mortality factor related protein 1): (Nematoda Life Stage, immunohistochemistry) PMID:17215300
- nhr-2 (Nuclear hormone receptor family member nhr-2): (Nematoda Life Stage, immunohistochemistry) PMID:9133437; (Nematoda Life Stage, in situ reporter) PMID:9133437
- nos-3 (Nanos-type domain-containing protein): (Nematoda Life Stage, immunohistochemistry) PMID:10508609
- pal-1 (Homeobox protein pal-1): (Nematoda Life Stage, immunohistochemistry) PMID:8861906
- par-1 (Serine/threonine-protein kinase par-1): (Nematoda Life Stage, immunohistochemistry) PMID:7758115
- par-2 (RING-type domain-containing protein): (Nematoda Life Stage, immunohistochemistry) PMID:8898221
- par-6 (Partitioning defective protein 6): (Nematoda Life Stage, immunohistochemistry) PMID:9834192
- pie-1 (Pharynx and intestine in excess protein 1): (Nematoda Life Stage, in situ reporter) PMID:10983990; (Nematoda Life Stage, immunohistochemistry) PMID:8751440; 1 more
- plp-1 (Transcriptional activator plp-1): (Nematoda Life Stage, immunohistochemistry) PMID:19084000
- pos-1 (RNA-binding protein pos-1): (Nematoda Life Stage, immunohistochemistry) PMID:11687251; (Nematoda Life Stage, immunohistochemistry) PMID:9834181; 1 more
- scc-1 (Sister chromatid cohesion protein 1): (Nematoda Life Stage, immunohistochemistry) PMID:12808038
- sdz-33 (F-box associated domain-containing protein sdz-33): (Nematoda Life Stage, in situ reporter) PMID:15581881
- sdz-36 (SKN-1 Dependent Zygotic transcript): (Nematoda Life Stage, in situ reporter) PMID:15581881
- sdz-4 (F-box domain-containing protein): (Nematoda Life Stage, in situ reporter) PMID:15581881
- skn-1 (BZIP domain-containing protein;Protein skinhead-1): (Nematoda Life Stage, immunohistochemistry) PMID:8348611
- spn-4 (RRM domain-containing protein): (Nematoda Life Stage, RNA in situ) PMID:12702662
- sun-1 (Sun domain-containing protein 1): (Nematoda Life Stage, immunohistochemistry) PMID:15100407
- tln-1 (FERM domain-containing protein;I/LWEQ domain-containing protein;Talin central domain-containing protein): (Nematoda Life Stage, immunohistochemistry) PMID:28135265
- wago-4 (Argonaute protein wago-4): (Nematoda Life Stage, expression assay) PMID:29769721
- znfx-1 (NFX1-type zinc finger-containing protein 1 homolog): (Nematoda Life Stage, expression assay) PMID:29769721

Structure: Psub3
embryonic founder cell
Identifier: WBbt:0006875
Parent terms: is a germline blastomere
